Organism: Danio rerio
Source: Gene Ontology annotations
Aspect: molecular function
Evidence codes: IBA biological aspect of ancestor; IEA electronic annotation

Genes annotated directly (3):
- dimt1l (DIM1 dimethyladenosine transferase 1-like (S. cerevisiae)): enables, IEA; IBA
- mettl25b (methyltransferase like 25B): enables, IEA
- tfb1m (transcription factor B1, mitochondrial): enables, IEA; IBA

GO term: rRNA (adenine-N6,N6-)-dimethyltransferase activity
Catalysis of the dimethylation of two adjacent adenine residues in a rRNA, using S-adenosyl-L-methionine as a methyl donor.
Identifier: GO:0000179
Synonyms: 18S rRNA dimethylase activity; dimethyladenosine transferase activity; S-adenosylmethionine-6-N', N'-adenosyl(rRNA) dimethyltransferase activity
Parent terms: is a N-methyltransferase activity; is a rRNA (adenine) methyltransferase activity
Child terms with annotated genes: 18S rRNA (adenine(1779)-N(6)/adenine(1780)-N(6))-dimethyltransferase activity (1)
